exopolyphosphatase activity
Schizosaccharomyces pombe, Gene Ontology annotations

Catalysis of the reaction: polyphosphate(n) + H2O = polyphosphate(n-1) + phosphate.

Identifier: GO:0004309
Parent terms: is a pyrophosphatase activity
Aspect: molecular function
Evidence codes: IBA biological aspect of ancestor; IDA direct assay; IEA electronic annotation

Genes annotated directly (3):
- ppx1 (exopolyphosphatase): enables, IEA; IBA
- siw14 (inositol pyrophosphatase Siw14): enables, IDA PMID:37772819
- SPOM_SPBC713.07C (polyphosphatase): enables, IBA
